Organism: Bos taurus
Source: Gene Ontology annotations
Aspect: molecular function
Evidence codes: IBA biological aspect of ancestor; IEA electronic annotation; ISS sequence or structural similarity

Genes annotated directly (6):
- OPRM1 (opioid receptor mu 1): enables, IBA
- GNG13 (G protein subunit gamma 13): enables, IEA; IBA
- F2R (coagulation factor II thrombin receptor): enables, ISS; IEA
- GNG2 (G protein subunit gamma 2): enables, IEA; ISS
- RASD1 (ras related dexamethasone induced 1): enables, IBA
- F2RL1 (F2R like trypsin receptor 1): enables, IEA; ISS

Genes annotated directly: enables, IEA (15):
- A0A3Q1N9C3
- CCT5 (chaperonin containing TCP1 subunit 5)
- GNG10 (G protein subunit gamma 10)
- GNG11 (G protein subunit gamma 11)
- GNG12 (G protein subunit gamma 12)
- GNG14 (G protein subunit gamma 14)
- GNG3 (G protein subunit gamma 3)
- GNG4 (G protein subunit gamma 4)
- GNG5 (G protein subunit gamma 5)
- GNG7 (G protein subunit gamma 7)
- GNG8 (G protein subunit gamma 8)
- GNGT1 (G protein subunit gamma transducin 1)
- GNGT2 (G protein subunit gamma transducin 2)
- LOC104968964 (guanine nucleotide-binding protein G(I)/G(S)/G(O) subunit gamma-5)
- RGS11 (regulator of G protein signaling 11)

GO term: G-protein beta-subunit binding
Binding to a G-protein beta subunit.
Identifier: GO:0031681
Synonyms: G-beta protein subunit binding
Parent terms: is a protein binding
